Gene list: cadm1
Organism: Homo sapiens
Source: Harmonizome dataset GeneRIF Biological Term Annotations
Set type: biological term
Association: gene-biological term associations from literature-supported statements describing functions of genes
Measurement: association by literature curation
cell adhesion molecule 1.  (NCBI Entrez Gene Database, 23705)

Genes (19):
- CADM1 (cell adhesion molecule 1)
- TGFB1 (transforming growth factor beta 1)
- ATM (ATM serine/threonine kinase)
- TIAM1 (TIAM Rac1 associated GEF 1)
- DLG1 (discs large MAGUK scaffold protein 1)
- MPP3 (MAGUK p55 scaffold protein 3)
- DCC (DCC netrin 1 receptor)
- CASK (calcium/calmodulin dependent serine protein kinase)
- IL6 (interleukin 6)
- CDKN2A (cyclin dependent kinase inhibitor 2A)
- MIR182 (microRNA 182)
- EPB41L3 (erythrocyte membrane protein band 4.1 like 3)
- PIK3R1 (phosphoinositide-3-kinase regulatory subunit 1)
- MIR124-2 (microRNA 124-2)
- MIR10B (microRNA 10b)
- MAL (mal, T cell differentiation protein (MAL blood group))
- CD7 (CD7 molecule)
- GJA1 (gap junction protein alpha 1)
- KITLG (KIT ligand)
